Organism: Homo sapiens
Source: Enrichr library Rummagene signatures
Set type: gene sets mined from supplementary tables of open-access papers
Resource: https://rummagene.com/

Labelled down (236):
SNTB2, TMF1, PPP1R14A, CD99, ARFGAP3, GPHN, PARD3B, SSH3, CAV1, FRY, ATG9A, SNTB1, SMPD3, PGM1, PDXDC2P, RAP1GAP, MBD1, SH3BP1, GAP43, STXBP1, DOCK5, NR3C2, RNF123, ARID1B, KLC4,
TBXA2R, CHGA, EEIG1, TBC1D17, SACK1E, PRKAR2A, HYCC2, LIMCH1, OSBPL7, EPN1, ABLIM1, EPB41L2, RBM27, MYH11, LASP1, BIN1, ABCC3, LGALS3BP, PDHA1, SPTAN1, MAPT, CHGB, IRAG1, CCDC88C, PLIN3,
KIAA1671, DENND4C, NCOR1, JPH2, CRACDL, LSR, PLEKHA6, MARK2, NR2C2, VSIG2, PABIR1, TTC4, AHNAK, TBX2, KBTBD11, LARP1B, RALGPS1, SYNM, TSC1, MICALL2, MAVS, PLEKHA7, GATA5, NECAP1, IBTK,
C2CD5, MAST4, FXYD1, DENND4A, CDC42BPA, ARFGEF3, ATXN1L, DAPK2, SOWAHA, CMTM4, PHLDB2, GAB1, GREM2, LIME1, PTPRZ1, NHSL3, STX17, PRKCH, TMEM94, ARHGAP20, MICALL1, TPD52, ABCF1, ZNF407, CSRP1,
CTNND2, HNRNPD, FARP1, LIMA1, IRX5, ITPKB, OCIAD1, LAD1, AMPD2, MON1A, RAD9A, PKP2, EXOC3L4, RICTOR, NCAM1, ENAH, SYTL2, SORBS2, NDRG2, ERICH5, MAGI3, TNK1, SORBS1, BAG3, CA2,
SLC4A4, AGAP1, PLN, AKAP12, ZCCHC8, PCDH7, TBC1D10A, NFATC2, MVB12A, PHACTR2, FLNA, ZC3H13, LPP, FAM117A, NEK1, BLNK, CTNND1, TNFRSF14, CLDN18, PAWR, ARHGAP32, SLC44A1, BCLAF1, INTS5, PPP6R2,
ANK2, TNS2, WIPF3, DES, WDR13, GLCCI1, SOWAHB, GOLGA4, CDC23, NINL, NFIX, TTC7B, TC2N, KIT, CDC42EP5, CROCC, CGN, SVIL, EPB41, TJP2, ARHGEF11, PTGDR2, MARVELD2, CLINT1, ARHGEF26,
GIGYF2, PDX1, SLAIN2, SACK1F, TJP3, CD2AP, DTNA, MLPH, STK39, MAP7D2, KHNYN, CEP170B, DSTN, DAAM2, MYRIP, PGM5, COBLL1, ADD1, TJP1, VILL, PI4KA, SUCLA2, KIF13B, MAP3K21, SYNPO2,
TCF3, TAGLN, CTNNB1, ARAF, DNAJC6, CNBP, DBNL, ZNF358, KCNK10, CAVIN2, SELPLG, SIDT2, ANKRD28, PKP3, KANK2, SKIC2, PLEKHA5, PPIP5K1, UBE2J1, TRAPPC14, PDXDC1, PER1, TNS1, ITGB7, CTNNA1,
MTA1, PAK1, GALNT3, LZTS3, BCAS1, PRKAR2B, TOM1L1, PDZD2, RAP1GAP2, SPIRE1, RBM47

Set: PMC7019165-thnov10p2115s3.xlsx-down 345sites-Gene Names
Study: PMC7019165
